Organism: Homo sapiens
Source: DISEASES (Jensen lab), experiments channel; confidence from 1 to 5

Genes annotated directly (1):
- CCDC91 (coiled-coil domain containing 91): confidence 2, TIGA

Genes annotated directly: confidence 1, TIGA (6):
- CDC5L (cell division cycle 5 like)
- EIF3E (eukaryotic translation initiation factor 3 subunit E)
- EIF3H (eukaryotic translation initiation factor 3 subunit H)
- HAO1 (hydroxyacid oxidase 1)
- RSPO2 (R-spondin 2)
- SUPT3H (SPT3 homolog, SAGA and STAGA complex component)

Term: ossification of the posterior longitudinal ligament of spine
A connective tissue disease characterized by ectopic ossification of the posterior longitudinal spinal ligament resulting in spinal cord compression, myelopathy and hyperreflexia.
Identifier: DOID:0060887
Synonyms: OPLL
Parent terms: is a Ossification of Posterior Longitudinal Ligament
